Organism: Homo sapiens
Source: miEAA, miRTarBase mature

microRNAs (30):
hsa-miR-5089-3p, hsa-miR-186-5p, hsa-miR-3689e, hsa-miR-23b-3p, hsa-miR-3924, hsa-miR-1324, hsa-miR-3689b-5p, hsa-miR-892c-3p, hsa-miR-425-5p, hsa-miR-4446-5p, hsa-miR-5006-3p, hsa-miR-670-5p, hsa-miR-190a-5p, hsa-miR-3606-5p, hsa-miR-3689a-5p, hsa-miR-3133, hsa-miR-921, hsa-miR-8079, hsa-miR-3689f, hsa-miR-6752-3p, hsa-miR-1261, hsa-miR-8062, hsa-miR-4676-3p, hsa-miR-1245a, hsa-miR-642a-5p,
hsa-miR-8076, hsa-miR-452-5p, hsa-miR-190b-5p, hsa-miR-4755-5p, hsa-miR-1246

microRNA set: MED4
